# Basal Cell Nevus Syndrome

Organism: Homo sapiens
Source: Enrichr library DisGeNET
Set type: genes associated with a disease
Resource: https://www.disgenet.org

Genes (45):
ALDH1A1, APC, BAP1, BCL2, CCND1, CYP1A1, CYP2B6, CYP2D6, DMPK, GC, GLB1, GLI1, GLI2, GSTM1, GSTP1, GSTT1, HLA-DRB1, HPGDS, KRT14, LMNA, MMP3, MYC, NF1, NRP1, PCNA,
PTCH1, PTCH2, PTH, PTPN3, SHH, SMO, STK11, SUFU, SUMO2, SUMO3, TAC1, TACR1, TERT, TGFBR1, TP53, TP63, TSC1, XRCC6, XRS, ZMPSTE24
